aminophospholipid flippase activity
Canis lupus familiaris, Gene Ontology annotations

Enables the transfer of aminophospholipids from the exoplasmic to the cytosolic leaflet of a membrane, using energy from the hydrolysis of ATP. Aminophospholipids contain phosphoric acid as a mono- or diester and an amino (NH2) group.

Identifier: GO:0015247
Parent terms: is a flippase activity
Child terms with annotated genes: phosphatidylserine flippase activity (2)
Aspect: molecular function
Evidence codes: IEA electronic annotation

Genes annotated directly (2):
- ATP8B1 (ATPase phospholipid transporting 8B1): enables, IEA
- CDC50B (cell division cycle 50 P4-ATPase accessory subunit B): enables, IEA

Further genes annotated to more specific terms (2):
- ATP11A (ATPase phospholipid transporting 11A)
- ATP8A1 (ATPase phospholipid transporting 8A1)
